HIV-1 M:J_SE9173: curated Gene Ontology annotations
Source: UniProt-GOA
Evidence codes: ISS sequence or structural similarity

host cell plasma membrane (cellular component, GO:0020002)
- gag (Gag polyprotein): located in, ISS
- env (Envelope glycoprotein gp160): located in, ISS

virion membrane (cellular component, GO:0055036)
- gag: located in, ISS

clathrin-dependent endocytosis of virus by host cell (biological process, GO:0075512)
- env: involved in, ISS

fusion of virus membrane with host plasma membrane (biological process, GO:0019064)
- env: involved in, ISS

viral protein processing (biological process, GO:0019082)
- env: involved in, ISS

virion attachment to host cell (biological process, GO:0019062)
- env: involved in, ISS
